Organism: Mus musculus
Source: MSigDB 2026.2.Mm, Mammalian Phenotype Ontology

Members (800):
Mir127, Cxcl12, Prrx1, Neurog2, Pax3, Smoc1, Auts2, Prop1, Ptbp2, Slc17a6, B3gnt5, Pex11b, Cntfr, Pdgfra, Wnt2, Msx1, Ccn2, Celf2, Shh, Ssr1, Sox10, Eftud2, Scube1, Ola1, Lifr,
Snrk, Lpl, Klhl41, Tnrc6b, Hnrnpa3, Mks1, Inpp5e, Oat, Krt1, Hdac8, Arfgef1, Pax2, Fkbp10, Atoh1, Phf20, Lmx1b, Sdccag8, Skor2, Fos, Hdac2, Kcnq3, Alx1, Irx1, Ryr1, Mnt,
Tomm5, Irf6, Crb3, Col27a1, Mad2l1bp, Prdm12, Fst, Rcn3, Atg3, Dlk1, Lhx8, Amotl1, Zfhx4, Phf14, Wnt11, Gpr4, Tbx15, Sox5, Fgf18, Pex2, Atp1a2, Spin1, Ank1, Tctn3, Atg7,
Egr2, Map1b, Gusb, Prokr2, Hltf, Hoxa2, Gga2, Ilk, Hoxa3, Zbtb18, Man1a2, Olig2, Kit, Cyp11a1, Ackr3, Mn1, Sirt1, Cldn1, Ptger4, Kcnj13, Pip5k1c, Hoxb3, Hpgd, Fmc1, Pthlh,
Sp7, Scyl2, Pds5b, Nsd2, Hey2, Fus, Asxl1, Nfib, Mllt3, Clp1, Gyg1, Rarres1, Mymx, Sulf2, Gfra1, Smad2, Scd2, Sox9, Ripk1, Thap11, Nubp1, Bnc2, Zfx, Musk, Cc2d1a,
Tgfb3, Plagl1, Gsx1, Srrm4, Lpcat1, Fuz, Cnbp, Vsx2, Nkx6-1, Wt1, Spi1, Sh2b1, Fgfr2, Atg12, Arl6, Ggcx, Lats1, Fgf9, Pou3f3, Snai2, Htt, Adra2b, Synj1, Disp1, Atox1,
Cep57, Nkx3-2, Alox12b, Nodal, Krt10, Dgkd, Rspo2, Pkd1, Fxr1, Cdsn, Foxf1, Pot1b, Plod3, Abhd5, Gga1, Gdf11, Six2, Wnt5a, Crppa, Syk, Stac3, Srsf10, Amer1, Tie1, Ror2,
Nrg1, Sox2, Mmut, Osr2, Gnao1, Pth1r, Nlk, Ctnnbip1, Adam22, F3, Id2, Kif7, Smarcad1, Ebf3, Deaf1, Tor1a, Sox11, Frem2, Scn9a, Chst11, Vax1, Dlx5, Esrp1, Wnt4, Sostdc1,
Gucy1b1, Atp1a3, Chrna7, Chrng, Vamp2, Zdhhc16, Tgfb2, Lmo4, Hexim1, Kdm5a, Clip3, Dmrta2, F7, Tnrc6c, Loxl3, Zfand5, Pkhd1, Krt5, Twist1, Tnnt3, Proc, Ift25, Mycn, Xrcc2, Myt1,
Zc4h2, Mylpf, Kmt5b, Morc3, Kdf1, Gtf2a1, Lgr4, Gys1, Atg9a, Nfe2l1, Gad1, Cald1, Lfng, Tars1, Hhat, Lmnb1, Zfp503, Lamp2, Arx, Cdkn1c, Ppp1r15b, Hikeshi, Hadha, Runx2, Col2a1,
Pkdcc, Sox18, Gba1, Adamtsl2, Pdpn, Pdlim7, Hspa5, Wnt9a, Pnpla1, Wdr91, Creb3l2, Gata4, Nipal4, Ihh, Foxa2, Lama4, Adnp, Edn1, Pds5a, Cacna1c, Mast1, Lss, Cnga2, Gprc5b, Igf2r,
Lin28a, Celsr3, Trps1, Sec23b, Bloc1s2, Brca2, Hapln1, Dhcr7, Meg3, Cpeb4, Zic1, Pitx2, Ncoa6, Col25a1, Neurog1, Mybpc1, Myf5, Cebpg, Akap6, Rara, Foxf2, Spta1, Fgf10, Jup, Dbx1,
Git1, Cyp1a2, Nkx2-1, Snx5, Ripply2, Lrp6, Fbxo45, Gt(ROSA)26Sor, Adtrp, Wnt9b, Kif2a, Dclre1b, Slc7a1, Gm26878, Kif1a, Prdm16, Tlx3, Parp6, Sv2a, Col1a1, Foxd1, Fgfr3, Kif21a, Eif4e2, St14,
Pdgfc, Rfx4, Jph1, Lamb3, Pax6, Slc5a3, Isl2, Ptgs2, Alk, Aldh1a3, Srsf5, Ndn, Tbx10, Serpinc1, Igf1r, Tacc3, Tet2, Gsc, Gsx2, Tshz1, Fzd3, Notch2, Ssr3, mt-Rnr2, Gas2l2,
Tasp1, Recql4, Tcf15, Utf1, Fscn1, Pitx1, Tcf7l2, Bmp7, Foxg1, Elovl1, Myc, Dph1, Cxcr4, Fgfrl1, Gja1, Eya1, Dcc, Bag6, Mospd3, Spop, Fah, Ago2, Vangl2, Ptges3, Dgat2,
Zic5, Ehbp1l1, Acan, Tyr, Myt1l, Gskip, Cbl, Ranbp9, Ccn1, Gak, Nos3, Wfdc2, Trp53bp2, Slco2a1, Agrn, Fndc3b, Hoxb4, Atp2a1, Kif1b, Lgr5, Tfap2b, Bcl11b, Lmnb2, Rtl1, Ednrb,
Phactr4, Zfp750, Ilf3, Myh11, Dkk1, Runx1, Chrna4, Glce, Atxn1l, Stim1, Tcf3, Gata1, Tmem38b, Card14, Nfe2, Spink5, Emx2, Itga3, Safb, Foxb1, Kmt2e, Scnn1a, Psen1, Gphn, Map6,
Grin1, Cebpa, Cdon, Slc18a3, Sfn, Met, Efemp2, Ttl, Elovl4, Hoxa1, Nkx2-5, Cyld, Atf2, Ube2w, Mapk8ip3, Zfp516, Atp2a2, Myf6, Rc3h1, Aloxe3, Ntrk2, Clptm1l, Slc7a7, Gpc6, Ecel1,
Gbx2, Rhot1, Wnt7b, Ubr4, Mafb, Nmnat2, Orai1, Rln1, Rapsn, Col5a2, Plxnb2, Ap3b1, Dand5, Wnt1, Otx1, Kcnq2, Gigyf2, Flnc, F5, Derl2, Ptf1a, Ank2, Cbx2, Bub1b, Stk40,
Foxc1, Stxbp1, Fshr, Sp3, Efnb2, Rpgrip1l, Sgta, Bcl11a, Nbea, Cnn3, Gorab, Hhip, Jun, Kat6a, Hoxa5, Zfp423, Chat, Fbxo11, Zfp148, Dync1h1, Cacna1a, Hs2st1, Ppil1, Trip11, Gnas,
Tubb3, Adgra2, Sftpb, Itgb4, Hmgb1, Eid1, Raf1, Mnx1, Dlx2, Klf3, Alx3, Fubp1, Ano6, Tshz3, Igf1, Cilk1, Rhbdf1, Cul7, Jag2, Ascl1, Llgl1, Unc80, Plod2, Cebpb, Maf,
Csad, Gpc3, Celf4, Blmh, Ccp110, Aff4, F2, Arid1a, Cers3, F10, Rb1, Pex13, Nr4a2, Tcf21, Alx4, Cyp26b1, Sema3c, Matr3, Dnmt3b, Lbx1, Snap25, Abca12, Pou3f1, Pls3, Slc38a2,
Hmx1, Pex7, Fendrr, Col11a1, Gga3, Podxl, Chrna1, Smarcc2, Nr2f1, Rraga, Hnrnpa1, Vcan, Sall3, Cluh, Oxct1, Hoxb1, Azin1, Flt4, Rybp, Pik3ca, Cep135, Scarb1, Cask, Magi2, Nek8,
Pomgnt2, Vegfa, Ppp2r5c, Myh10, Mesp2, Sik3, Robo3, B4galt1, Il6st, Nr3c1, Fat4, Kdm6b, Cux1, Bmper, Hopx, Tbx18, H3f3a, Zeb1, Hes7, Npm1, Grin2b, Kcnj2, Sin3b, Lamc1, Tmem94,
Ror1, Ndst1, Fkrp, Ubl4a, Nr1d2, Grb2, Ntf3, Fen1, Yy1, Ripply3, Mcrip1, Slc52a3, Plxnd1, Cmtm7, Atg16l1, Phf21a, Slc32a1, Arhgap1, Fgfr1, Sema4c, Sim1, Sall1, Ldb3, Ift27, Ltbp1,
Adam17, Sestd1, Lpar1, Dok7, Efnb1, Hand2, Dscam, Unc13a, Dact1, Barx1, Mycbp2, Arid5b, Creb5, Slc5a7, Borcs7, Sumo1, Fgf3, Oca2, Gabbr1, Nrk, Syne1, Flvcr2, Insm1, Tcf4, Mrap,
Slc12a5, Gsk3b, Kif26b, Jak1, Ass1, Chd4, Crlf1, Slc23a2, Atf5, Runx1t1, Gja5, Cadps, Carm1, Tcof1, Tbx1, Ece1, Pkp1, Phox2b, Slc6a9, Dlx6, Suco, Grem1, Naxd, Cited1, Fbxw8,
Runx3, T, Hells, Spag17, Pbx3, Ryk, En1, Flnb, Pou4f1, Bin1, Fat1, Sptb, Kifbp, Sh3pxd2a, Cyp4f39, Nedd4l, Ctcf, Gigyf1, Gnaq, Acvr1, Lrp4, Tmem67, Cers1, Eef2, Fbln1,
Twsg1, Eif2s1, Daam1, Cbfb, Pitpna, Ppme1, Myog, Tcf7l1, Ybx1, Gls, Ctnna2, Nalcn, Tgm1, Ccdc47, Pts, Pax9, Dpp9, Dbh, Itgav, Mex3c, Polb, Dlg1, Mex3b, Chuk, Sox6,
Mbtd1, Nphs1, Ptprs, Robo1, Shank3, Zswim8, Clec1b, Dhrs3, Abl1, Fstl1, Pptc7, Scnn1b, Caprin1, Rufy3, Slc35d1, Cldn5, Hoxb2, Ada, Slc27a4, Dach1, Epas1, Dnm2, Acvr2a, Atg5, Abca3,
Eya4, Gli3, Sh2d3c, Kif20b, Kdm5b, Psap, Otx2, Dnaaf4, Lgi4, Dusp16, Rabgef1, Mapk6, Frrs1l, Bpnt2, Fkbp8, Trp63, Top2b, Ifitm5, Th, Hat1, Foxi3, Inhba, Scn1a, Fezf1, Snapin,
Hesx1, Usp24, Lrrc32, Birc6, Slc18a2, Nedd4, Sppl3, Klf4, Krt16, Cbx4, Grid2, Fzd2, Nabp2, Gdnf, Gabrb3, Ret, Pou2f2, Olig3, Kif5a, Cyfip2, Madd, Fgf8, Ntrk3, Star, Sox17

Gene list: MP_NEONATAL_LETHALITY
death within the neonatal period after birth (Mus: P0)
Exact source: MP:0002058
